Organism: Homo sapiens
Source: Harmonizome dataset Klijn et al., Nat. Biotechnol., 2015 Cell Line Gene CNV Profiles
Set type: cell line
Association: gene-cell line associations by copy number variation of gene across cell lines
Measurement: copy number variation by microarray

High copy number (1646):
PHF21A, KRT17, KRT19, KRT15, ACLY, LINC00974, KRT16, KRT42P, KRT9, KRT13, KRT14, KRT35, KRT32, EIF1, KRT31, LOC100505782, KRT37, KRT38, FKBP10, KLHL10, KLHL11, NT5C3B, HAP1, GAST, P3H4,
LARGE2, MAPK8IP1, FREY1, PEX16, CRY2, SLC35C1, LINC02716, LOC100507384, KRT36, KRT34, LOC100653049, KRT33B, KRT33A, KRTAP17-1, KRTAP16-1, KRTAP9-6, KRTAP9-7, JUP, KRTAP9-9, KRT39, KRT23, KRT20, KRTAP4-9, KRTAP4-8, KRTAP4-11,
KRTAP4-3, KRTAP4-2, KRTAP4-5, KRTAP4-4, KRTAP4-6, KRTAP9-1, KRTAP9-2, KRTAP4-1, KRTAP9-8, KRTAP9-3, KRTAP9-4, KRTAP4-12, DPY19L2, FBXO47, TNS4, KRT40, KRTAP2-2, KRTAP1-3, KRTAP1-5, KRTAP2-1, KRTAP1-1, KRTAP3-2, KRTAP3-3, KRTAP3-1, LASP1NB,
KRTAP2-3, KRTAP2-4, KRTAP4-7, KRT10, KRT12, KRT10-AS1, IKZF3, GJD3, RARA, TOP2A, CCR7, ODAD4, GRB7, KRT28, MIR4734, MIR4726, MLLT6, EPOP, LASP1, CDC6, IGFBP4, CISD3, SRCIN1, KRT27, KRT25,
KRT26, CWC25, PSMB3, MIR4727, PIP4K2B, LOC100287808, SNORA21, RPL23, SPMAP1, PCGF2, FBXL20, MED1, KRT24, CDK12, RNY4P8, WIPF2, SMARCE1, MSL1, KRT222, PLXDC1, STARD3, NEUROD2, PPP1R1B, RAPGEFL1, CASC3,
PGAP3, TCAP, PNMT, ERBB2, LRRC37A11P, LOC100131347, ARL5C, NR1D1, BTC, RPL19, CACNB1, NR1H2, NAPSA, THRA, POLD1, LOC100505620, CSF3, MED24, PSMD3, CGB8, CGB7, CGB1, CGB2, SNAR-G1, SNAR-G2,
CGB5, STAC2, KCNA7, SNRNP70, NTF4, MIR4728, MIR4751, ATF5, NUP62, NAPSB, KCNC3, TRPM4, CGB3, LHB, RUVBL2, GYS1, FTL, BAX, DHDH, PPFIA3, LIN7B, C19orf73, MIEN1, HRC, SPIB,
SLC6A16, LIPE, PAFAH1B3, PRR19, CIC, TMEM145, MEGF8, CNFN, MIR4324, GSDMA, LRRC3C, LOC100506114, MYBPC2, EMC10, GARIN5A, JOSD2, ERF, KLK2, LOC100132272, GSK3A, DEDD2, ZNF526, TULP2, PPP1R15A, KLKP1,
KLK3, KLK4, RPS11, SNORD35B, MIR150, SNORD35A, SNORD34, SNORD33, RPL13A, RCN3, GRWD1, CRISPLD1, KCNJ14, CYTH2, LMTK3, NOP53, SNORD23, IL4I1, MIR4750, EHD2, ARHGEF1, MIR3190, MIR3191, ZNF574, NUCB1,
BBC3, SIGLEC11, SNORD32A, ALDH16A1, FLT3LG, TBC1D17, MEIS3, FCGRT, KASH5, PTH2, SIGLEC16, DHX34, GFY, INAFM1, CCDC9, MIR4323, LOC100505622, POU2F2, ZSWIM9, MIR4749, PTOV1, PNKP, DGKZ, MIR4688, MDK,
ORMDL3, ITPKC, CHRM4, PTOV1-AS1, AKT1S1, PIH1D1, BICRA, SLC17A7, LOC390956, PLEKHA4, TEAD2, ACTMAP, SNRPA, MIA, DKKL1, NPAS1, MIA-RAB4B, LIG1, CD37, PPM1N, FUZ, MED25, RTN2, CPT1C, C5AR2,
C5AR1, ASPDH, RAB4B, AP2A1, VRK3, NAPA, ZNF541, SLC8A2, SYNGR4, GRIN2D, SAE1, NAPA-AS1, KLK8, ARHGAP35, KLK5, KLK6, KPTN, MYH14, KDELR1, CREB3L1, KLK9, PLA2G4C, COQ8B, RAB4B-EGLN2, SCAF1,
BCL2L12, IRF3, ADM5, PRMT1, MIR5088, RRAS, SYT3, GSDMB, CARD8, ZC3H4, TMEM160, SNAR-F, LRRC4B, GPR32, SELENOW, ODAD1, NOSIP, ZNF114, EMP3, TMEM143, PRR12, NUMBL, SULT2A1, LTBP4, FOSB,
CARD8-AS1, VASP, ERCC1, POLR1G, PRRG2, CD79A, RPL28, DMRTC2, RPS19, MIR642B, MIR642A, CXCL17, TGFB1, RASIP1, MAMSTR, KLK12, KLK11, GIPR, KLK7, KLK10, HSPBP1, TMEM150B, BRSK1, PPP6R1, PPP1R12C,
SNAR-D, SNAR-A8, ZNF473CR, ZNF473, SNAR-B2, SNAR-B1, SNAR-A14, SNAR-A11, SNAR-A10, SNAR-A7, SNAR-A6, SNAR-A5, SNAR-A4, SNAR-A9, IZUMO2, TMEM238, FUT2, STRN4, PPP1R13L, RPL18, MIR320E, DBP, SPHK2, ZPBP2, RSPH6A,
FKRP, C19orf81, CA11, CALM3, MIR330, EML2-AS1, SNRPD2, QPCTL, SACK1E, SHANK1, EML2, SIGLEC9, FUT2BP, EGLN2, FIZ1, ZNF524, DMWD, DMPK, TMEM190, CABP5, LOC388553, FBXO46, SIX5, ELSPBP1, TPRX1,
BSPH1, SNAR-C3, SNAR-A3, SNAR-A2, SNAR-A12, SNAR-C5, SNAR-C4, SNAR-C1, SNAR-C2, SNAR-A1, SNAR-A13, OPA3, ZNF865, ZNF784, IGLON5, CCDC106, ZNF581, ZNF580, CYP2F1, MIR3160-1, MIR3160-2, U2AF2, CCDC97, VSIG10L, PPP5C,
B9D2, BCKDHA, TSKS, LYPD4, PRKD2, TNNI3, TNNT1, KMT5C, EXOSC5, TMEM91, SYMPK, GNG8, IL11, COX6B2, GARIN5B, PTGIR, CLDND2, GPR4, C19orf84, NKG7, LIM2, SULT2B1, IZUMO1, SNAR-E, AP2S1,
HIF3A, ZNF579, SPACA4, CLEC11A, CTU1, IRF2BP1, MYPOP, CD33, NTN5, B3GNT8, SIGLECL1, SIGLEC17P, CRX, SHKBP1, SIGLEC7, CYP2A13, PRKCG, DNAAF3, MYADM, TMEM86B, SYT5, PTPRH, DACT3, DACT3-AS1, SIGLEC10,
FUT1, EPS8L1, ERCC2, EPN1, FGF21, KLC3, SPTBN4, AXL, SLC1A5, CYP2S1, LOC100652901, LRP5L, NANOS2, GEMIN7, ZNF296, CRYBB2P1, HNRNPUL1, CYP2A6, CLASRP, LOC100129083, PPP1R37, HSD17B14, FOXA3, LENG8, LENG9,
UBE2S, KLK13, CDC42EP5, IGLL3P, CACNG7, LILRA2, CKM, SIGLEC8, KLK14, LILRA1, TTYH1, DMAC2, CYP2G1P, ZNF628, NAT14, CCDC8, BCAT2, RELB, APOC4-APOC2, APOC4, NOVA2, IGFL1, CCDC61, RDH13, NKPD1,
LAIR2, CYP2B7P, ETFB, TRAPPC6A, MARK4, APOC1, APOC1P1, APOE, ZNF331, KIR3DX1, ZNF417, NLRP9, SSC5D, ZBTB45, NLRP2, CLPTM1, RYR1, ZNF814, APOC2, UBE2M, CHMP2A, OSCAR, TRIM28, DKFZP434J0226, BLOC1S3,
FAM90A27P, VN1R2, VN1R4, BIRC8, PNMA8A, ISOC2, ZIM2, LILRB1, ZNF587, LOC284379, DPRX, LOC100131691, PSG3, CYP2B6, CYP2A7, MIR769, PGLYRP1, SPRED3, PSMD8, GGN, CATSPERG, MAP4K1, NLRP12, NECTIN2, SHISA7,
PPP5D1P, PEG3-AS1, CEACAM18, PEG3, ZNF418, TOMM40, ZNF586, SIGLEC12, ZNF677, SBK2, SBK3, EXOC3L2, MZF1, CENPBD2P, LILRB4, NLRP7, FCAR, GP6, PSG8, TARM1, NCR1, PPP2R1A, IGFL3, IGFL2, PNMA8B,
RPS9, LOC400706, MIR372, MIR373, MIR371B, MIR371A, MIR1323, MIR498, MIR512-2, MIR512-1, CEACAM1, ZNF71, CEACAM8, TSLIG3C, NLRP4, ZNF347, KCNK6, SMIM17, ERICH4, VSTM1, MIMT1, FKBP1AP1, ZNF552, ZNF587B, ZNF616,
ZNF225, ZNF256, LOC100379224, ZNF284, ZNF223, ZNF224, RFPL4A, ZNF665, C19orf18, ZNF160, EIF3K, MIR519A1, MIR527, CCSER1, MIR522, MIR516B1, MIR518A2, MIR521-1, MIR520H, MIR516A1, MIR517C, MIR1283-2, MIR518D, IGFL4, ACTN4,
MIR519A2, MIR516A2, ZNF766, ZNF415, PRX, SERTAD1, SERTAD3, KIR2DL3, PLD3, HIPK4, BLVRB, ZNF836, BCAM, TEX101, MIR520E, MIR520A, NLRP11, MIR520F, MIR519E, MIR515-1, MIR1283-1, MIR519C, MIR515-2, ZNF175, CACNG8,
MIR643, SIGLEC6, MIR935, CACNG6, RASGRP4, PSG1, ZNF835, ZNF606, ZNF776, RFPL4AL1, ZNF702P, ZNF841, ZNF222, CD177, LILRP2, ZNF845, ZNF135, ZNF787, NLRP13, ZSCAN1, MIR516B2, MIR520C, MIR521-2, MIR519D, MIR518A1,
MIR526A2, MIR526A1, MIR524, MIR517A, MIR517B, MIR518C, MIR518E, MIR520G, MIR520D, MIR523, MIR525, MIR520B, MIR518B, MIR518F, MIR526B, MIR519B, LYPD3, CAPN12, YIF1B, ERVV-2, SHLD2P3, PHLDB3, ZNF480, PSG7, LOC339352,
ZSCAN18, SLC27A5, NLRP5, GALP, KIR3DL3, CEACAM3, ZNF610, ZNF444, ZNF813, ZNF880, ZNF234, KIR3DL2, ZNF226, LINC01530, ZNF528, MIR4531, PVR, BANK1, LOC100128398, ZNF534, ZSCAN5B, ZNF227, CEACAM5, PRG1, PSG10P,
ZNF432, PSG4, PSG5, RNU6-34P, ZNF808, CEACAM7, ETHE1, PSG6, ZNF525, ZNF671, ZNF154, SEC24B-AS1, PLAUR, C19orf33, NLRP8, LOC100289650, ZNF324, ZNF446, ZNF324B, CEACAM21, C19orf47, CEACAM19, TACR3, HCRTR2, CEACAM4,
ZNF575, DPF1, ZNF233, MCUB, ERVV-1, ZNF613, SETP20, LILRA4, SPINT2, CADM4, ZNF428, SRRM5, ZNF576, ZNF614, IRGQ, XRCC1, PINLYP, LAIR1, SPRY3, PSG11, SEC24B, MIR576, ZNF578, ZNF551, LILRB3,
BCL3, ZNF274, IGSF23, ZNF761, TPM3P9, ZNF132, SIGLEC5, MIR641, ZNF765, ZNF329, CBLC, CCNP, PSG2, CEACAM16, ZNF649, ZNF544, ZNF577, ZNF230, PDHA2, MIR99B, MIRLET7E, MIR125A, SPACA6, CASP6, MIR1973,
TTC9B, ZNF701, ELOVL6, ECH1, PLA2G12A, ZNF584, CEACAM6, CFI, ZNF17, ZNF350, FPR2, NDST4, PPP3CA, ZSCAN5A, AKT2, VAMP7, MAP3K10, PPP1R14A, IL9R, LOC100508175, ZSCAN5DP, LYPD5, GRID2, UBE2D3, HAS1,
LOC100506634, LGALS4, BDH2, CENPE, COL25A1, LGALS7, CISD2, LRIT3, MAD2L1, LGALS7B, ENPEP, MIR297, ZNF542P, ZNF667-AS1, SLC9B2, USP29, LINC03103, ZNF667, MANBA, HNRNPL, ZNF45, PPP3CA-DT, MIR1255A, LOC390937, ZNF583,
PSG9, LILRA5, ZNF615, ZSCAN4, ZNF497, FPR3, PCAT19, CXXC4, ZNF582, ZNF548, RRH, LOC284344, ZNF582-DT, SIPA1L3, PITX2, ZNF155, ZIM3, FPR1, LILRA3, ZNF550, DKK2, GAR1, ZNF471, LILRB2, ZNF211,
A1BG-AS1, ZNF134, ZNF530, ZNF283, RINL, ZNF549, HSPA4L, LOC100506374, SMG9, IRGC, PLK4, MFSD8, GFRAL, SLC25A31, LOC441035, A1BG, ANKRD50, ZSCAN22, ZNF470, EGF, KCTD15, RAP1GDS1, ADH1B, ADH1A, ADH6,
LOC100507053, KCNN4, SLC9B1, LOC646862, MIR4754, RPS5, ZNF547, ZNF837, TRAPPC2B, ZNF816, ZNF404, SIGLEC14, LOC100505715, PRDM5, ADH1C, ZNF304, ZNF749, STPG2, ADH4, LILRB5, INTU, ZNF816-ZNF321P, ABHD18, ZNF570, ZIK1,
MIR4752, ZNF416, FAT4, UGT8, MIR577, ZNF888, PCNAP1, MIR5705, GIMD1, AIMP1, ZNF235, ERVK3-1, SCLT1, ZNF569, ZNF83, TET2, ZNF321P, SIRT2, TBCK, ZNF320, NFKBIB, CCER2, SARS2, WDR87, PABPC4L,
LOC644554, LOC100631378, ZNF112, MIR2054, ZNF28, ADAD1, PDE5A, ADH5, ZFP28, IL2, INTS12, PPA2, ZNF221, WDFY3, LOC284412, PCDH10, VN1R1, GSTCD, ZNF772, ZNF419, ZNF773, BLTP1, HSD17B13, ARHGEF38, LOC100130700,
LEF1-AS1, ZNF8, SGMS2, ZNF527, NDNF, ARHGEF38-IT1, KLHL8, EMCN, CFAP299, CHST8, CEACAM22P, CYP2U1, NFKB1, ZNF137P, ZNF611, CEACAM20, LOC100507209, TSHZ3, PDLIM5, ZNF875, DSPP, H2AZ1, LOC256880, LINC00613, ZNF780B,
UNC5C, TRAM1L1, ZNF780A, ZNF546, METAP1, LINC00989, LOC645513, MIR3684, ANK2, USP53, FABP2, ARLN, ZGRF1, LINC01061, LOC100507306, MYOZ2, NAA11, GK2, AP1AR, RNU6-35P, HPGDS, THAP8, DDIT4L, ZNF793, ZNF600,
HCST, TYROBP, LARP1B, WDFY3-AS2, LARP7, NFKBID, AFF1, MIR302D, MIR302A, MIR302B, MIR302C, MIR367, CLIP3, BMPR1B, MRPS12, TNIP3, LOC400692, C4orf17, ZNF536, ZNF571-AS1, SMARCAD1, CAMK2D, DMP1, MAPK10, U2AF1L4,
ZBTB32, PSENEN, KMT2B, LIN37, HSPB6, IGFLR1, PROSER3, APLP1, KIRREL2, NPHS1, GMFG, LRFN1, DNAJB14, TBCB, POLR2I, LAMTOR3, EIF4E, DAPP1, OVOL3, DUXA, PGRMC2, IFNL1, PAPSS1, BMP3, LOC146481,
DLL3, TRMT10A, LINC01216, ADH7, LINC01088, C4orf36, FGF5, AFG2A, FAM241A, SAMD4B, ARSJ, ALKBH6, SYNE4, DMKN, KRTDAP, HADH, LOC728485, ZNF790, ZNF790-AS1, FFAR2, IL21, ARHGAP24, NDST3, HSD17B11, GRB2,
LRFN3, SNHG8, SNORA24, SLC10A6, ZNF571, LEF1, SLC39A8, WDR62, MTTP, GGA3, SLC7A11, CAPNS1, COX7A1, RPS16, CEBPG, SUPT5H, TIMM50, PLEKHG2, MRPS7, LOC100287042, MIF4GD, PRSS12, SLC25A19, TRPC3, ARHGAP33,
ZNF543, UPK1A, PRODH2, NUDT9, UPK1A-AS1, CEP170P1, SEC24D, MIR4452, PAF1, PEPD, C4orf54, QRFPR, MIR1243, RPL34, METTL14, FAM187B, MIR4451, ZNF573, ZNF180, SYNPO2, TMEM147, LOC100506469, GAPDHS, LOC283914, SDHAF1,
ATP4A, LINC01091, ZNF345, ZNF540, ZNF383, JADE1, PTPN13, SMIM43, PP12613, BMP2K, SELENOV, PAQR3, MIR3678, CETN4P, BBS12, BMPR1B-DT, MIR5096, RPL34-DT, MED29, ETV2, COX6B1, SEC31A, C4orf33, FGF2, PRKG2,
ZNF829, THAP9-AS1, IBSP, TIFA, ZNF420, NKX6-1, ZFP30, LOC100506746, HERC5, PIGY, BBS7, HERC6, PSMC4, ZNF781, ATOH1, MEPE, CDS1, CEBPA, CEBPA-DT, EXOSC9, NUDT6, MRPL58, CCNA2, ZNF805, SPARCL1,
ABCG2, NPNT, THAP9, LIN54, SBSN, IFNL2, IFNL3, OSTC, ZNF607, PCAT4, FBL, DYRK1B, SLC7A11-AS1, ANXA5, ETNPPL, SPRY1, KCTD2, KIR2DL2, ZNF850, FFAR3, RBM42, NUP85, HAUS5, NEUROG2, ABRAXAS1,
PPM1K, FBXO17, ANTXR2, LRP3, URI1, LINC00616, ZNF229, ZNF567, FCGBP, RASGEF1B, SNCA, ZNF468, ZNF460, MIR5196, CD22, LINC00665, FFAR1, ZFP36, FAM13A, UQCRFS1, ZNF264, SNCA-AS1, AURKC, HSP90AB3P, PAK4,
ALPK1, ZNF585B, FAM13A-AS1, NAP1L5, RNU6-33P, ZNF507, HERC3, SYCN, NCCRP1, LOC100134317, SLC16A5, LSR, ZNF568, ZNF461, MIR4530, ATP5PD, ARMC7, ZNF285, MAP9, LRBA, USF2, SUMO2, JPT1, HAMP, TSPAN5,
ZNF565, GPAT3, TDO2, ZNF382, ZNF529, GUCY1A1, MRPS18C, ASIC5, NT5C, CLC, EID2B, CTSO, LOC100507639, ZNF585A, ZNF566, LOC728752, SPP1, HELQ, LOC644189, TTC29, MMRN1, LINC00499, PRDM8, LGALS14, HPN,
PKD2, LOC100652911, LINC00904, ACP7, ZNF260, LOC100507487, COPS4, SLC10A7, MAG, SLC7A10, OTUD4, GPRIN3, PLAC8, CCNE1, GUCY1B1, ZNF146, LEUTX, EID2, LGALS13, LGALS16, LOC100129935, GLRA3, RGS9BP, ZFP82, POU4F2,
WDR88, ADAM29, SCN1B, GRAMD1A, ZNF792, ZFP14, NPY2R, ABCE1, TMEM150C, MRPL1, ANAPC10, NOAZFP, ZNF30, LOC100128682, LGALS17A, FXYD5, LINC00906, HPN-AS1, ANKRD27, NR3C2, HPSE, TIGD2, FXYD7, NUDT19, LOC400684,
FBXO27, GPATCH1, SLC7A9, LOC100505835, RNF150, FXYD3, FXYD1, LGI4, MAB21L2, TLL1, SCD5, DPY19L3, LINC00575, LOC100506107, INPP4B, USP38, IL15, FBXO8, LOC400685, COQ2, LILRA6, FRG2, PCDH18, CEP89, LOC284395,
ENOPH1, CEP44, MIR548G, TDRD12, RPS3A, SNORD73A, C19orf12, PLEKHF1, MIR575, PLRG1, NUP54, CNOT6L, GALNTL6, GPM6A, SH3D19, LOC100506122, PDCD5, SCARB2, ELMOD2, SDAD1, FLJ21369, HPGD, CXCL9, CXCL10, FBXW7,
AMBRA1, UCP1, LINC01094, USO1, SPOCK3, SAP30, GYPE, NAAA, ARHGAP10, GARRE1, GPI, HNRNPD, G3BP2, HNRNPDL, FGB, DUX4L7, DUX4L6, DUX4L5, DUX4L4, DUX4L3, DUX4L2, DUX4L8, DUX4L1, CCNG2, HMGB2,
STBD1, LOC340017, LINC00290, CDKL2, GRIA2, ANXA3, LSM6, LOC345051, FRAS1, TMEM144, ART3, CSN2, LINC00662, PDGFC, RCHY1, GLRB, LINC01095, LOC646890, SMAD1, SCRG1, MIR1269A, CCNI, THAP6, MGAT4D, FGA,
STATH, FGG, SHROOM3, CCDC158, LSM14A, NOCT, CXCL11, CSN1S1, LOC441025, SULT1B1, ODAPH, LRAT, HSP90AA6P, MIR4276, GALNT7, GAB1, ELF2, PRR27, LOC285423, MIR3140, HTN3, GASK1B, LOC100506253, MIR548T, WDR17,
FAAP24, PDCD2L, UBA6, FRG1, LINC01098, FREM3, EPHA5-AS1, FAM47E-STBD1, SULT1E1, DCK, LOC339975, PPEF2, VEGFC, SMARCA5-AS1, SMARCA5, MIR3139, HTN1, MAPK15, CCDC166, GUSBP5, HAND2, CSN1S2AP, MIR548AH, MIR4450, DCHS2,
RHPN2, CSN1S2BP, HAND2-AS1, MMAA, CLGN, LINC02878, EPHA5, NAF1, NAA15, GYPB, RBM46, FAM47E, UBA2, MIR4799, SACK1H, MIR4453, MIR4453HG, ZNF599, POP4, MOB1B, NPY1R, HHIP-AS1, LINC01060, RXFP1, TBC1D9,
SEPTIN11, UGT2B4, LOC100505784, LOC100131826, TRIML1, NEK1, TKTL2, TMA16, IQANK1, MIR4664, UBA6-DT, FSTL5, GNRHR, ADAMTS3, PRMT9, NEIL3, NDUFC1, GYPA, CCDC110, NPY5R, MGARP, TMEM184C, SCOC, LOC100507388, PARM1,
SPATA4, C4orf51, MARCHF1, CFAP96, CXCL13, SOWAHB, UGT2A1, ADGRL3, HPF1, TRIML2, RAB33B, MIR4454, ZFP42, ZNF302, LOC100293044, UGT2A2, TENM3, PDLIM3, HHIP, ZNF181, ANP32CP, SLC4A4, SH3RF1, SCOC-AS1, ASB5,
CSN3, FDCSP, UFSP2, ANKRD37, ODAM, TMEM154, LOC100506272, WTIP, SETD7, EDNRA, SORBS2, ETFDH, SCGB2B3P, STAP1, DDX60, C4orf46, LRP2BP, FAT1, ENAM, MND1, ANXA10, CLCN3, UGT2A3, SMIM31, DCLK2,
RUFY3, ZNF707, SPCS3, JCHAIN, UTP3, SPMIP2, MAML3, GRSF1, FHIP1A, TMPRSS11D, AGA, CENPU, NPFFR2, TMPRSS11A, PPID, GC, VSTM2B, UGT2B10, KLKB1, LOC401134, GK3

Set: NCI-N87
